# amygdala

Organism: Homo sapiens
Source: Harmonizome dataset TISSUES Experimental Tissue Protein Expression Evidence Scores
Set type: tissue
Association: protein-tissue associations by integrating evidence from experimental studies
Measurement: association by data aggregation

The one of the four basal ganglia in each cerebral hemisphere that is part of the limbic system and consists of an almond-shaped mass of gray matter in the anterior extremity of the temporal lobe. (BRENDA Tissue and Enzyme Source Ontology, BTO_0001042)

Genes (107):
RPL39, NME7, MATR3, MDH1, SRP14, RTN4, RTN3, PGAM4, JUND, CLU, C1orf56, RPL41, NUP210L, RPLP1, RPL34, RPL32, RPL30, TSC22D1, COXFA4, MOAP1, SNAP25, RPL27A, PGAM1, EML6, GFAP,
SEPTIN7, SARAF, RETSAT, NGRN, CST3, GPM6A, GPM6B, RPS27A, DSTN, HSP90AA1, TTR, KIF5C, USP48, TPT1, PPP2CB, SRP9, GJA1, EEF2, RPS15, RPS18, EIF4A2, TMSB4XP8, STXBP1, MORF4L2, REC114,
BPHL, SPARCL1, MT3, ISCU, CALM2, DYNLL1, RPL37A, SOD1, RPS24, RPS23, RPS29, TMSB4X, COX6A1, SNX32, PEBP1, MBP, RSF1, SERPINI1, CALM3, CALM1, BEX1, BEX3, RTN1, TUBA1A, PFN2,
BASP1, YWHAQ, YWHAH, YWHAB, SERINC1, OAZ1, RPL9, UBC, ATP6V0C, ARL6IP1, PRKAR1A, NDFIP1, CAMK2N1, UCHL1, NEFL, NRGN, DPYSL2, RAC1, UBB, SKP1, ITM2B, QDPR, FTH1, B2M, PSAP,
ATP5F1A, APOD, CHN1, CPE, PRNP, TMSB10, PLP1
